Gene list: phospholipid metabolic process (GO:0006644)
Species: Caenorhabditis elegans
Database: WormEnrichr library GO Biological Process GeneRIF
Set type: genes linked to the term through PubMed papers that mention both

Genes (10):
acs-4, grl-21, gspd-1, ipla-1, nhr-25, paqr-2, pign-1, ptr-24, sorf-1, sorf-2
